Organism: Homo sapiens
Source: Harmonizome dataset GO Molecular Function Annotations 2015
Set type: molecular function

Genes (27):
- ASCL1 (achaete-scute family bHLH transcription factor 1)
- BHLHE40 (basic helix-loop-helix family member e40)
- BHLHE41 (basic helix-loop-helix family member e41)
- BMAL1 (basic helix-loop-helix ARNT like 1)
- CREBBP (CREB binding lysine acetyltransferase)
- FOXH1 (forkhead box H1)
- HAND1 (heart and neural crest derivatives expressed 1)
- IKZF4 (IKAROS family zinc finger 4)
- ISL1 (ISL LIM homeobox 1)
- KDM1A (lysine demethylase 1A)
- LMO2 (LIM domain only 2)
- MAP3K10 (mitogen-activated protein kinase kinase kinase 10)
- PSMD9 (proteasome 26S subunit, non-ATPase 9)
- RUNX2 (RUNX family transcription factor 2)
- SCX (scleraxis bHLH transcription factor)
- SIRT1 (sirtuin 1)
- SMAD3 (SMAD family member 3)
- SOX9 (SRY-box transcription factor 9)
- SP1 (Sp1 transcription factor)
- TCF12 (transcription factor 12)
- TCF21 (transcription factor 21)
- TCF3 (transcription factor 3)
- TSC22D3 (TSC22 domain family member 3)
- TWIST1 (twist family bHLH transcription factor 1)
- UBE2I (ubiquitin conjugating enzyme E2 I)
- USF1 (upstream transcription factor 1)
- USF2 (upstream transcription factor 2, c-fos interacting)

Gene list: bhlh transcription factor binding
Interacting selectively and non-covalently with any of the basic Helix-Loop-Helix (bHLH) superfamily of transcription factors, important regulatory components in transcriptional networks of many developmental pathways. (Gene Ontology, GO_0043425)
Link: http://amigo.geneontology.org/amigo/term/GO:0043425
